# NERVE

Organism: Homo sapiens
Source: Enrichr library TISSUES Curated 2025
Set type: genes or proteins expressed in a tissue or cell type
Resource: https://tissues.jensenlab.org/Search

Genes (33):
- ATP2C1 (ATPase secretory pathway Ca2+ transporting 1)
- CACNA1A (calcium voltage-gated channel subunit alpha1 A)
- CHD1L (chromodomain helicase DNA binding protein 1 like)
- CHEK2 (checkpoint kinase 2)
- CNTF (ciliary neurotrophic factor)
- DACH2 (dachshund family transcription factor 2)
- DCTN4 (dynactin subunit 4)
- DZANK1 (double zinc ribbon and ankyrin repeat domains 1)
- FAM161B (FAM161 centrosomal protein B)
- FCSK (fucose kinase)
- KCNE5 (potassium voltage-gated channel subfamily E regulatory subunit 5)
- KLKB1 (kallikrein B1)
- MCM8 (minichromosome maintenance 8 homologous recombination repair factor)
- MPG (N-methylpurine DNA glycosylase)
- MYH14 (myosin heavy chain 14)
- NOL4L (nucleolar protein 4 like)
- NUMB (NUMB endocytic adaptor protein)
- PARD3B (par-3 family cell polarity regulator beta)
- RBM23 (RNA binding motif protein 23)
- RIT2 (Ras like without CAAX 2)
- SAV1 (salvador family WW domain containing protein 1)
- SBF2 (SET binding factor 2)
- SH3TC2 (SH3 domain and tetratricopeptide repeats 2)
- SLC27A3 (solute carrier family 27 member 3)
- SMC3 (structural maintenance of chromosomes 3)
- SNTG1 (syntrophin gamma 1)
- SNTG2 (syntrophin gamma 2)
- SUFU (SUFU negative regulator of hedgehog signaling)
- TLR3 (toll like receptor 3)
- TRIM8 (tripartite motif containing 8)
- WNK1 (WNK lysine deficient protein kinase 1)
- XXYLT1 (xyloside xylosyltransferase 1)
- ZNFX1 (zinc finger NFX1-type containing 1)
